Organism: Homo sapiens
Source: Harmonizome dataset HMDB Metabolites of Enzymes
Set type: metabolite
Association: protein-metabolite associations by manual literature curation
Measurement: association by literature curation

Genes (34):
CES1 MTTP CPT1B MGLL LIPF LIPE SLC27A1 PNLIPRP2 PNLIPRP1 P4HB APOA4 CPT2 PNPLA3 APOC3 APOA1 CEL MOGAT3 LPL APOB CD36 MOGAT2 APOE PLB1 LIPC LIPA
CPT1A PNLIP LIPG PNPLA4 CETP DGAT2 MOGAT1 DGAT1 APOA5

Set: TG(18:2(9Z,12Z)/20:5(5Z,8Z,11Z,14Z,17Z)/18:4(6Z,9Z,12Z,15Z))
Link: http://www.hmdb.ca/metabolites/HMDB52795
